Gene set: PMC3159106__F2
Species: Homo sapiens
Database: Harmonizome dataset PFOCR Pathway Figure Associations 2024
Description: TLR-mediated myeloid differentiation primary response gene 88 (MyD88)-dependent and TIR domain containing adaptor inducing interferon (IFN)B (TRIF)-dependent signaling pathways (Pathway Figure Optical Character Recognition, )
Study: PMC3159106
Link: https://pfocr.wikipathways.org/figures/PMC3159106__F2.html
Set type: pathway
Association: protein-pathway associations extracted from figures in published literature
Measurement: association by literature curation

Genes (15):
- CD14 (CD14 molecule)
- IRF3 (interferon regulatory factor 3)
- LTA (lymphotoxin alpha)
- MYD88 (MYD88 innate immune signal transduction adaptor)
- TAB2 (TGF-beta activated kinase 1 (MAP3K7) binding protein 2)
- TAB3 (TGF-beta activated kinase 1 (MAP3K7) binding protein 3)
- TBK1 (TANK binding kinase 1)
- TIRAP (TIR domain containing adaptor protein)
- TLR1 (toll like receptor 1)
- TLR2 (toll like receptor 2)
- TLR4 (toll like receptor 4)
- TLR5 (toll like receptor 5)
- TLR6 (toll like receptor 6)
- TLR7 (toll like receptor 7)
- TRAF6 (TNF receptor associated factor 6)
